GALNT18 (Homo sapiens): relations recorded in curated interaction databases

GALNT18 interacts with ADAMTS12 (BioGRID) [PMID 33961781]; ALPP (BioGRID) [PMID 33961781]; AVP (IntAct/BioGRID) [PMID 28514442, 33961781]; BAGE2 (BioGRID) [PMID 33961781]; BRICD5 (BioGRID) [PMID 33961781]; C1orf54 (BioGRID) [PMID 33961781]; CA6 (BioGRID) [PMID 33961781]; CBLN4 (BioGRID) [PMID 33961781]; CCL3 (BioGRID) [PMID 33961781]; CEACAM8 (BioGRID) [PMID 33961781]; CEP250 (BioGRID) [PMID 23443559]; CFC1 (BioGRID) [PMID 33961781]; CMA1 (BioGRID) [PMID 33961781]; CRIPTO (IntAct/BioGRID) [PMID 28514442, 33961781]; DEFB109B (BioGRID) [PMID 33961781]; DNAJB9 (BioGRID) [PMID 33961781]; DNASE1L1 (BioGRID) [PMID 33961781]; EDN3 (BioGRID) [PMID 33961781]; ELSPBP1 (BioGRID) [PMID 33961781]; FIBIN (BioGRID) [PMID 33961781]; GGH (BioGRID) [PMID 33961781]; GPIHBP1 (BioGRID) [PMID 33961781]; HLA-DQA1 (BioGRID) [PMID 33961781]; HNRNPL (BioGRID) [PMID 28611215]; IDS (IntAct/BioGRID) [PMID 26186194, 28514442, 33961781].
GALNT18 interacts with IFNL1 (BioGRID) [PMID 33961781]; IGFL3 (BioGRID) [PMID 33961781]; ISLR (BioGRID) [PMID 33961781]; KLK2 (BioGRID) [PMID 33961781]; LIPG (BioGRID) [PMID 33961781]; LY6H (BioGRID) [PMID 33961781]; LY86 (BioGRID) [PMID 33961781]; LYZL1 (IntAct/BioGRID) [PMID 28514442, 33961781]; LYZL2 (IntAct/BioGRID) [PMID 28514442, 33961781]; MFAP4 (BioGRID) [PMID 33961781]; MFAP5 (BioGRID) [PMID 33961781]; NCR3 (BioGRID) [PMID 33961781]; NDP (BioGRID) [PMID 33961781]; ODAPH (BioGRID) [PMID 33961781]; OS9 (IntAct/BioGRID) [PMID 28514442, 33961781]; PDGFRA (BioGRID) [PMID 33961781]; PI15 (BioGRID) [PMID 33961781]; PLA2G10 (BioGRID) [PMID 33961781]; PLAUR (BioGRID) [PMID 26186194, 33961781]; PRG2 (BioGRID) [PMID 33961781]; PSCA (BioGRID) [PMID 33961781]; PSG8 (BioGRID) [PMID 33961781]; PTCH1 (IntAct/BioGRID) [PMID 28514442, 33961781]; PTPRK (IntAct/BioGRID) [PMID 26186194, 28514442, 33961781]; RLN1 (BioGRID) [PMID 33961781].
GALNT18 interacts with SCGB2A2 (BioGRID) [PMID 33961781]; SIRPD (BioGRID) [PMID 33961781]; SLAMF1 (IntAct/BioGRID) [PMID 28514442]; ST8SIA4 (IntAct/BioGRID) [PMID 28514442, 33961781]; TAFAZZIN (IntAct/BioGRID) [PMID 26186194, 28514442, 33961781]; TMEM25 (IntAct/BioGRID) [PMID 26186194, 28514442, 33961781]; TMEM87A (BioGRID) [PMID 33961781]; TPM1 (IntAct/BioGRID) [PMID 30021884]; TRAV20 (BioGRID) [PMID 33961781]; WNT3A (BioGRID) [PMID 33961781].